iModulon: PyrR iModulon
Species: Staphylococcus aureus USA300
Database: iModulonDB, dataset staph_precise165
Regulator: PyrR
Function: AA/Nucleotide Metabolism
Category: regulatory
Overlap with the known regulon: precision 89%, recall 100%
Method: independent component analysis of an RNA expression compendium
Expression variance explained: 1.56%

Member genes:
- pyrR (USA300HOU_RS06020): bifunctional pyrimidine operon transcriptional regulator/uracil phosphoribosyltransferase [Nucleotide transport and metabolism]
- pyrP (USA300HOU_RS06025): uracil permease [Nucleotide transport and metabolism]
- pyrB (USA300HOU_RS06030): aspartate carbamoyltransferase [Nucleotide transport and metabolism]
- pyrC (USA300HOU_RS06035): dihydroorotase [Nucleotide transport and metabolism]
- carA (USA300HOU_RS06040): carbamoyl-phosphate synthase small chain [Nucleotide transport and metabolism]
- carB (USA300HOU_RS06045): carbamoyl-phosphate synthase large chain [Nucleotide transport and metabolism]
- pyrF (USA300HOU_RS06050): orotidine 5'-phosphate decarboxylase [Nucleotide transport and metabolism]
- pyrE (USA300HOU_RS06055): orotate phosphoribosyltransferase [Nucleotide transport and metabolism]
- pyrF_2 (USA300HOU_RS06060): hypothetical protein
